Organism: Candida parapsilosis CDC317
Source: Gene Ontology annotations
Aspect: cellular component
Evidence codes: IEA electronic annotation

Genes annotated directly (1):
- CHK1 (Chk1p): part of, IEA

GO term: protein histidine kinase complex
A complex that possesses protein histidine kinase activity.
Identifier: GO:0009365
Parent terms: is a protein kinase complex
